SM1R.ppa
Caenorhabditis elegans, WormBase anatomy annotations

post-embryonic cell of pedigree SM1R.ppa

Identifier: WBbt:0007310
Parent terms: is a post-embryonic cell

Genes expressed here (1):
- dig-1 (Mesocentin): WBPaper00028377
